GO term: metallopeptidase activity
Species: Candidozyma auris
Database: Gene Ontology annotations
Description: Catalysis of the hydrolysis of peptide bonds by a mechanism in which water acts as a nucleophile, one or two metal ions hold the water molecule in place, and charged amino acid side chains are ligands for the metal ions.
Identifier: GO:0008237
Parent terms: is a peptidase activity
Child terms with annotated genes: metalloendopeptidase activity (16); metalloexopeptidase activity (15); metal-dependent deubiquitinase activity (2)
Aspect: molecular function
Evidence codes: IEA electronic annotation

Genes annotated directly: enables, IEA (23):
B9J08_000023, B9J08_000523, B9J08_000602, B9J08_001877, B9J08_002233, B9J08_002428, B9J08_002992, B9J08_003593, B9J08_003707, B9J08_004705, B9J08_004843, B9J08_004907, B9J08_005445, B9J08_005565, CJI97_000030, CJI97_000525, CJI97_000604, CJI97_001550, CJI97_001972, CJI97_003063, CJI97_003781, CJI97_004556, CJI97_005135

Further genes annotated to more specific terms (29):
B9J08_005088 B9J08_001506 B9J08_001402 CJI97_003840 B9J08_001905 B9J08_003662 B9J08_003340 CJI97_004274 B9J08_003800 B9J08_004553 B9J08_005446 CJI97_001094 B9J08_002806 CJI97_002588 CJI97_001320 B9J08_001642 B9J08_002272 CJI97_004926 B9J08_004526 B9J08_001286 CJI97_002861 B9J08_000251 CJI97_002566 B9J08_005184 B9J08_004854
B9J08_005044 CJI97_004899 CJI97_005128 B9J08_000216
